Disease: distal myopathy, Welander type
Species: Homo sapiens
Database: GenCC gene-disease validity submissions
Identifier: MONDO:0011466

Genes (1):
- TIA1 (TIA1 cytotoxic granule associated RNA binding protein): strong (autosomal dominant, Labcorp Genetics (formerly Invitae)) PMID:251450 PMID:9608564; supportive (autosomal dominant, Orphanet) PMID:23348830 PMID:23401021
